Organism: Bos taurus
Source: Gene Ontology annotations
Aspect: biological process
Evidence codes: IDA direct assay; ISS sequence or structural similarity

Genes annotated directly (2):
- AKT1 (AKT serine/threonine kinase 1): involved in, IDA (occurs in epithelium of mammary gland) PMID:16698222
- XBP1 (X-box binding protein 1): involved in, ISS

GO term: response to insulin-like growth factor stimulus
Any process that results in a change in state or activity of a cell or an organism (in terms of movement, secretion, enzyme production, gene expression, etc.) as a result of an insulin-like growth factor stimulus.
Identifier: GO:1990418
Parent terms: is a response to hormone
